Organism: Homo sapiens
Source: Orphanet rare diseases and associated genes

Associated genes (3):
- SCN10A (sodium voltage-gated channel alpha subunit 10): candidate gene tested, (not yet assessed)
- SCN11A (sodium voltage-gated channel alpha subunit 11): candidate gene tested, (not yet assessed)
- SCN9A (sodium voltage-gated channel alpha subunit 9): disease-causing germline mutation(s) (loss of function), PMID:20529343

Disease: Congenital insensitivity to pain-anosmia-neuropathic arthropathy
A rare genetic peripheral neuropathy characterized by complete congenital insensitivity to painful stimuli, commonly associated with neuropathic arthropathy. In addition, patients are typically anosmic.
Identifier: ORPHA:88642
Parent terms: is a Autosomal recessive hereditary sensory and autonomic neuropathy
